# response to endoplasmic reticulum stress

Organism: Danio rerio
Source: ZFIN single-gene phenotypes, by affected structure or process
Aspect: biological process

Any process that results in a change in state or activity of a cell (in terms of movement, secretion, enzyme production, gene expression, etc.) as a result of a stress acting at the endoplasmic reticulum. ER stress usually results from the accumulation of unfolded or misfolded proteins in the ER lumen.

Genes whose perturbation gives this phenotype (3):
- dnajb6b (DnaJ heat shock protein family (Hsp40) member B6b): (increased occurrence) dnajb6b<xu0411Gt/xu0411Gt> ZDB-PUB-160920-5
- trappc11 (trafficking protein particle complex subunit 11): (increased process quality) trappc11<hi1532bTg> ZDB-PUB-110519-27; (increased occurrence) trappc11<hi1532bTg/hi1532bTg> ZDB-PUB-160226-3
- pmm2 (phosphomannomutase 2): (increased occurrence) pmm2<it768/it768> ZDB-PUB-180224-2

Further genes annotated to more specific terms (9):
atf6 fkrp fktn iars1 scfd1 sec13 sec63 tars1 ybx1

Identifier: GO:0034976
Synonyms: cellular response to endoplasmic reticulum stress; ER stress response; response to ER stress
Parent terms: is a cellular response to stress
Child terms with annotated genes: endoplasmic reticulum unfolded protein response (9)
